# mitochondrial complex IV deficiency nuclear type 22

Organism: Rattus norvegicus
Source: Rat Genome Database disease ontology annotations
Evidence codes: ISO sequence orthology

A COX deficiency, benign infantile mitochondrial myopathy that has material basis in homozygous mutation in the COX16 gene on chromosome 14q24.2.

Genes annotated directly (1):
- Cox16 (cytochrome c oxidase assembly factor COX16): ISO from OMIM

Identifier: DOID:0070507
Synonyms: MC4DN22
Parent terms: is a autosomal recessive disease; is a COX deficiency, benign infantile mitochondrial myopathy
